# negative regulation of prostaglandin biosynthetic process

Organism: Macaca mulatta
Source: Gene Ontology annotations
Aspect: biological process
Evidence codes: IEA electronic annotation

Any process that stops, prevents, or reduces the frequency, rate or extent of the chemical reactions and pathways resulting in the formation of prostaglandin.

Genes annotated directly (2):
- PIBF1 (progesterone immunomodulatory binding factor 1): involved in, IEA
- SIRT1 (sirtuin 1): involved in, IEA

Identifier: GO:0031393
Synonyms: down regulation of prostaglandin biosynthetic process; down-regulation of prostaglandin biosynthetic process; downregulation of prostaglandin biosynthetic process; negative regulation of prostaglandin anabolism; negative regulation of prostaglandin biosynthesis; negative regulation of prostaglandin formation
Parent terms: is a regulation of prostaglandin biosynthetic process; is a negative regulation of fatty acid biosynthetic process
Regulates: negatively regulates prostaglandin biosynthetic process
